Disease: hereditary sensory neuropathy type 1E
Species: Homo sapiens
Database: Rat Genome Database disease ontology annotations
Description: A hereditary sensory and autonomic neuropathy type 1 characterized by adult onset of progressive peripheral sensory loss, progressive hearing impairment, and early-onset dementia that has material basis in heterozygous mutation in the DNMT1 gene on chromosome 19p13.
Identifier: DOID:0070158
Synonyms: dementia, deafness, and sensory neuropathy; DNMT1-related dementia, deafness, and sensory neuropathy; Hearing loss ankle anomalies and neurological regression-dementia; hereditary sensory and autonomic neuropathy type 1E; hereditary sensory and autonomic neuropathy type 1 with dementia and hearing loss; hereditary sensory and autonomic neuropathy, type IE
Parent terms: is a hereditary sensory and autonomic neuropathy type 1; is a dementia; is a syndrome; is a Congenital Limb Deformities; is a Deafness
Evidence codes: IAGP association of genotype and phenotype

Genes annotated directly (1):
- DNMT1 (DNA methyltransferase 1): IAGP from OMIM; IAGP from ClinVar PMID:21532572; IAGP from ClinVar PMID:22328086; 2 more
